# PMC9304422-41698 2022 295 MOESM3 ESM.xlsx-DM naturalkillers-Genes DMPK

Organism: Homo sapiens
Source: Enrichr library Rummagene kinases
Set type: gene sets mined from supplementary tables of open-access papers
Resource: https://rummagene.com/

Genes (59):
ABCA2 CBX2 CDH13 CLDN6 COBL CYP4X1 DAGLA EGLN3 EYA4 FBLL1 FBXL7 FEZF2 FKBPL GABBR2 GDNF GLI2 GSE1 HCN4 HEYL HOXA9 HOXC10 IRX2 KCTD1 KIF17 KIF26A
LRP1 LRRC8E MEDAG MINAR1 NALCN NEGR1 NNT NXN OLFM2 OMP PALM PDGFC PHC1 PRDM16 PRKAG2 PRRT4 REC114 RGS20 RYR1 SATB2 SBNO2 SECTM1 SEMA4B TBX5 TFAP2A
TMEM51 UCHL1 WNT9A ZNF469 ZNF486 ZNF506 ZNF679 ZNF722 ZNF735

Study: PMC9304422
